Gene group: Mitochondrial trifunctional protein complex (MTP)
Species: Drosophila melanogaster
Database: FlyBase gene groups
Identifier: FBgg0002004

Members (2):
- Mtpalpha (Mitochondrial trifunctional protein alpha subunit)
- Mtpbeta (Mitochondrial trifunctional protein beta subunit)
